Organism: Candida dubliniensis CD36
Source: Gene Ontology annotations
Aspect: biological process
Evidence codes: IEA electronic annotation

Genes annotated directly (1):
- CD36_62940 (uncharacterized protein): acts upstream of or within, IEA

GO term: pantothenate import across plasma membrane
The directed movement of pantothenate from outside of a cell, across the plasma membrane and into the cytosol.
Identifier: GO:0098717
Synonyms: pantothenate import into cell
Parent terms: is a pantothenate transmembrane transport; is a import across plasma membrane
